Urachal adenocarcinoma
Homo sapiens, Enrichr library Rare Diseases AutoRIF Gene Lists

Set type: genes associated with a disease
Resource: https://amp.pharm.mssm.edu/geneshot/

Genes (25):
CDX2, BCR, TERT, PCNA, MUC5AC, PIK3CA, APC, ADK, KRT7, NF1, KRAS, ANG, NRAS, CEACAM5, RNF43, AMACR, PSAP, MUC2, AFP, GNAS, BRAF, MDM2, PMS2, EGFR, KRT20
